Organism: Mus musculus
Source: Alliance of Genome Resources disease annotations
Evidence codes: IEA electronic annotation

Associated genes (29):
- Selenoh (selenoprotein H): marker via orthology, IEA based on SELENOH (Hsa)
- Selenop (selenoprotein P): marker via orthology, IEA based on SELENOP (Hsa)
- Gpx2 (glutathione peroxidase 2): marker via orthology, IEA based on GPX2 (Hsa)
- Cyp24a1 (cytochrome P450, family 24, subfamily a, polypeptide 1): implicated via orthology, IEA based on CYP24A1 (Hsa)
- Ptgis (prostaglandin I2 (prostacyclin) synthase): implicated via orthology, IEA based on PTGIS (Hsa)
- Raf1 (Raf1 proto-oncogene, serine/threonine kinase): marker via orthology, IEA based on RAF1 (Hsa)
- Gstm6 (glutathione S-transferase, mu 6): implicated via orthology, IEA based on GSTM1 (Hsa)
- Ttr (transthyretin): marker via orthology, IEA based on TTR (Hsa)
- Mir193b (microRNA 193b): marker via orthology, IEA based on MIR193B (Hsa)
- Tnfrsf1a (tumor necrosis factor receptor superfamily, member 1a): marker via orthology, IEA based on TNFRSF1A (Hsa)
- Gstp1 (glutathione S-transferase, pi 1): implicated via orthology, IEA based on GSTP1 (Hsa)
- Mir224 (microRNA 224): marker via orthology, IEA based on MIR224 (Hsa)
- Birc7 (baculoviral IAP repeat-containing 7): marker via orthology, IEA based on BIRC7 (Hsa)
- Gstp2 (glutathione S-transferase, pi 2): implicated via orthology, IEA based on GSTP1 (Hsa)
- Selenos (selenoprotein S): marker via orthology, IEA based on SELENOS (Hsa)
- Gstm2 (glutathione S-transferase, mu 2): implicated via orthology, IEA based on GSTM1 (Hsa)
- Ptch1 (patched 1): marker via orthology, IEA based on PTCH1 (Hsa)
- Fos (Fos proto-oncogene, AP-1 transcription factor subunit): marker via orthology, IEA based on FOS (Hsa)
- Ezh2 (enhancer of zeste 2 polycomb repressive complex 2 subunit): marker via orthology, IEA based on EZH2 (Hsa)
- Mapk8 (mitogen-activated protein kinase 8): implicated via orthology, IEA based on MAPK8 (Hsa)
- Sephs2 (selenophosphate synthetase 2): marker via orthology, IEA based on SEPHS2 (Hsa)
- Smad4 (SMAD family member 4): marker via orthology, IEA based on SMAD4 (Hsa)
- Gstm1 (glutathione S-transferase, mu 1): implicated via orthology, IEA based on GSTM1 (Hsa)
- Jun (Jun proto-oncogene, AP-1 transcription factor subunit): marker via orthology, IEA based on JUN (Hsa)
- Txnrd3 (thioredoxin reductase 3): marker via orthology, IEA based on TXNRD3 (Hsa)
- Gpx3 (glutathione peroxidase 3): marker via orthology, IEA based on GPX3 (Hsa)
- F5 (coagulation factor V): marker via orthology, IEA based on F5 (Hsa)
- Gstp3 (glutathione S-transferase pi 3): implicated via orthology, IEA based on GSTP1 (Hsa)
- Gstm3 (glutathione S-transferase, mu 3): implicated via orthology, IEA based on GSTM1 (Hsa)

Disease: colorectal adenoma
An intestinal benign neoplasm that has material basis in epithelial tissue of glandular origin and is located in colon and located in rectum.
Identifier: DOID:0050860
Parent terms: is a intestinal benign neoplasm; is a adenoma; is a Colorectal Neoplasms
